Organism: Sus scrofa
Source: Gene Ontology annotations
Aspect: biological process
Evidence codes: IEA electronic annotation

Genes annotated directly (2):
- GPR137B (G protein-coupled receptor 137B): involved in, IEA
- MEAK7 (MTOR associated protein, eak-7 homolog): involved in, IEA

GO term: positive regulation of protein localization to lysosome
Any process that activates or increases the frequency, rate or extent of protein localization to lysosome.
Identifier: GO:0150032
Parent terms: is a regulation of protein localization to lysosome; is a positive regulation of protein localization
Regulates: positively regulates protein localization to lysosome
